Organism: Drosophila melanogaster
Source: FlyEnrichr library GO Biological Process 2018
Set type: genes annotated to a Gene Ontology biological process

Genes (25):
- Hs6st (Heparan sulfate 6-O-sulfotransferase)
- GlcAT-S (Glucuronyltransferase S)
- Gclm (Glutamate-cysteine ligase modifier subunit)
- Sam-S (S-adenosylmethionine Synthetase)
- sfl (sulfateless)
- Cth (Cystathionine gamma-lyase)
- beta4GalT7 (beta-4-galactosyltransferase 7)
- Gclc (Glutamate-cysteine ligase catalytic subunit)
- Efr (ER GDP-fucose transporter)
- beta3GalTII (beta-1,3-Galactosyltransferase II)
- Las (Lipoic acid synthase)
- GlcAT-P (Glucuronyltransferase P)
- Chsy (Chondroitin sulfate synthase)
- Papss (PAPS synthetase)
- Papst2 (PAPS transporter 2)
- CG14721 (uncharacterized protein)
- GlcAT-I (Glucuronyltransferase I)
- oxt (peptide O-xylosyltransferase)
- ttv (tout-velu)
- sgl (sugarless)
- Hs2st (Heparan sulfate 2-O-sulfotransferase)
- Csgalnact (Chondroitin sulfate N-acetylgalactosaminyltransferase)
- Hsepi (Heparan sulfate C5-epimerase)
- botv (brother of tout-velu)
- sll (slalom)

Set: sulfur compound biosynthetic process (GO:0044272)
